ZNF398 (zinc finger protein 398)
Homo sapiens, ChEA3 tissue library, liver

Content: genes co-expressed with the factor in samples of this tissue

Co-expressed genes (300):
URB2, ZSCAN25, HEATR1, DHX8, GTF3C4, EXOC4, UBE2CP1, CPSF2, CHD8, RP11-438J1.1, SMCR8, AREL1, DNAJC14, ZNF17, ATP7A, ABCF2, KLHL11, SUPT16H, RIMBP3, RNF169, TAS2R3, APC, BCLAF1, ZW10, VIRMA,
FBXO45, TRIP12, POLR1A, ZNF45, PAXIP1, GPATCH11, NUP205, SETD2, ZBTB24, TNPO3, TOP2B, ZFR, GOPC, PBRM1, BAZ1B, ZKSCAN5, CLTC, ANAPC1, RHOQP1, BTBD7, TATDN2P2, CUL1, KDM5A, UBE3C, DDX20,
DCAF1, ATR, SPRTN, WDR3, MKRN2, ZBTB6, PCNX4, SF3B3, TASOR2, CPSF6, CAND1, DHX9, CCNT1, UTP25, AC083875.2, ENTPD7, STAG1, TMPPE, XRN2, RAD51B, THAP12, CRYZP1, USP37, EIF3A, CAMSAP1,
RP11-723O4.6, ZBTB39, IKZF2, HMGB3P14, RNF20, AHCTF1, KDM3B, INTS2, NUP133, TPR, EPRS1, RP11-592N21.1, MSANTD4, CNOT1, DIS3, PMS2, INTS7, RP11-366M4.11, GAPVD1, ZNF551, UTP20, GEMIN5, EIF2S1, RP11-598P20.3, WAPL,
BORA, GMPS, B3GALNT2, GALNT10, RP11-568G11.5, RBM15, ZNF425, ZNF786, RANBP2, TOPBP1, CEP97, ZNF473, ZSCAN12, SMARCC1, RP11-173A8.2, SMG8, ZNF772, RBM15B, KIAA0586, FEM1A, RP11-445J14.1, LIN9, FBXO34, TRRAP, XPOT,
NUP153, PDE12, IARS1, TSNAX-DISC1, HOMEZ, CAPRIN1, YBX1P1, SOCS4, ZBED4, UBR7, SRP68P3, HNRNPA1P49, OTUD4P1, RNF152P1, CAB39, HNRNPR, TTF2, PLCG2, TTI1, TRERF1, YWHAG, TASOR, NSD1, MGA, QRICH1,
NRF1, ALMS1, XPO4, NAA25, RBM12, ZNF543, DHX15, OSBPL3, MTND4LP7, RP11-536L3.4, PPAT, VEZF1, VPS13D, AC024067.1, G2E3, ZNF79, SRGAP2D, SRSF1, RLIM, ZFYVE26, MFAP3, POP1, GCC1, TEX10, SP1,
TGS1, EIF4B, RP11-477E3.2, ZNF639, WDR35, DNAJC13, OR7E7P, COG5, TSSK4, RP11-10L12.1, MSH6, WDHD1, RP11-317B17.4, TCF20, RFWD3, TGFBRAP1, TP53BP1, RP11-454L9.2, RBL1, KIAA1143, DDX21, KPNB1, ZSCAN20, NAA15, NUDT4B,
NUDT4P2, GSTCD, MCM9, RP4-800G7.3, NUP98, EEF2, DSTYK, SEC22C, FAF1, HBS1L, RBM12B, ARID2, ZNF805, NCBP1, KCNIP4, HSPA8, NF2, NOM1, YLPM1, RBM28, IPO5, ANKIB1, MCMBP, SHLD2P2, RP13-1056D16.2,
XRCC5, CTD-2010I16.1, SMC2, RIF1, BCAT1, ZNF132, ZNF8-ERVK3-1, TAF2, ICE1, HNRNPF, PRKCI, POLA2, ATP11B, PARP1, EPG5, WDR82, RP11-603K19.1, XPO1, SRFBP1, DDX6, TAF4B, STRN, ZNF317, CLASP2, RP11-169K17.2,
KPNA4, ACACA, BRPF1, RALGAPA1P1, POLH, PDS5A, POMK, ZNF623, DBR1, CDC25A, MED23, GSK3B, PPEF2, SLC30A6, SUV39H2, TLK2, MTATP6P19, PUS7, PHF6, RP5-1163L11.2, RYK, G3BP1, SYNCRIP, ZNF29P, ZNF416,
EYA3, YBX1P4, RP11-173A6.2, ZNF142, ZNF619, POLA1, LRPPRC, TRIP11, RPS15AP11, ASXL2, DDB1, TICRR, ZNF221, MYL6P4, CTC-470E21.1, TRIM32, NOL11, EXOC5, FAM53B, RCOR1, LSM3P4, LARS1, LARS2, LMNB1, MIS18BP1
